Organism: Gallus gallus
Source: miEAA, miRBase Seed family mature

microRNAs (2):
- gga-miR-3530-5p
- gga-miR-1689-5p

microRNA set: CUCUGCU
